Gene set: kidney cancer
Species: Homo sapiens
Database: Harmonizome dataset DISEASES Experimental Gene-Disease Association Evidence Scores
Description: A urinary system cancer that is located_in the kidney. (Human Disease Ontology, DOID_263)
Set type: disease
Association: gene-disease associations by integrating evidence from experimental studies
Measurement: genetic association by data aggregation from genome-wide association and other genetic association studies

Genes (13):
- DLG2 (discs large MAGUK scaffold protein 2)
- DDX1 (DEAD-box helicase 1)
- TCN2 (transcobalamin 2)
- MTMR3 (myotubularin related protein 3)
- ITPR2 (inositol 1,4,5-trisphosphate receptor type 2)
- NHS (NHS actin remodeling regulator)
- EPAS1 (endothelial PAS domain protein 1)
- ZEB2 (zinc finger E-box binding homeobox 2)
- SCARB1 (scavenger receptor class B member 1)
- PCSK9 (proprotein convertase subtilisin/kexin type 9)
- PDZD2 (PDZ domain containing 2)
- CCND1 (cyclin D1)
- CEP85L (centrosomal protein 85L)
